Organism: Arabidopsis thaliana
Source: Gene Ontology annotations
Aspect: molecular function
Evidence codes: EXP inferred from experiment; IEA electronic annotation

Genes annotated directly (5):
- PFA-DSP2 (Phosphotyrosine protein phosphatases superfamily protein): enables, EXP PMID:35640071; IEA
- PFA-DSP5 (Phosphotyrosine protein phosphatases superfamily protein): enables, EXP PMID:35640071; IEA
- PFA-DSP3 (Tyrosine phosphatase family protein): enables, EXP PMID:35640071; IEA
- PFA-DSP4 (Phosphotyrosine protein phosphatases superfamily protein): enables, EXP PMID:35640071; IEA
- PFA-DSP1 (Phosphotyrosine protein phosphatases superfamily protein): enables, EXP PMID:35640071; IEA

GO term: inositol-3,5-bisdiphosphate-2,3,4,6-tetrakisphosphate 5-diphosphatase activity
Catalysis of the reaction: 3,5-bisdiphospho-1D-myo-inositol 2,3,4,6-tetrakisphosphate + H2O = 3-diphospho-1D-myo-inositol 1,2,4,5,6-pentakisphosphate + phosphate + 2 H+.
Identifier: GO:0052848
Parent terms: is a inositol bisdiphosphate tetrakisphosphate diphosphatase activity
